Gene list: PMC4147899-supp Btu446 Schacht Supplementary Material Revised final.pdf-6-PAX6 PAX6
Species: Homo sapiens
Database: Enrichr library Rummagene transcription factors
Study: PMC4147899
Set type: gene sets mined from supplementary tables of open-access papers
Resource: https://rummagene.com/

Genes (45):
- ASCL1 (achaete-scute family bHLH transcription factor 1)
- ATF1 (activating transcription factor 1)
- ATF4 (activating transcription factor 4)
- CEBPA (CCAAT enhancer binding protein alpha)
- CUX1 (cut like homeobox 1)
- E2F4 (E2F transcription factor 4)
- EGR1 (early growth response 1)
- ESR2 (estrogen receptor 2)
- ETS1 (ETS proto-oncogene 1, transcription factor)
- ETV5 (ETS variant transcription factor 5)
- FLI1 (Fli-1 proto-oncogene, ETS transcription factor)
- GATA1 (GATA binding protein 1)
- GATA2 (GATA binding protein 2)
- GATA4 (GATA binding protein 4)
- GATA5 (GATA binding protein 5)
- GATA6 (GATA binding protein 6)
- HES1 (hes family bHLH transcription factor 1)
- HMGA1 (high mobility group AT-hook 1)
- HOXA10 (homeobox A10)
- IKZF1 (IKAROS family zinc finger 1)
- IRF8 (interferon regulatory factor 8)
- JUN (Jun proto-oncogene, AP-1 transcription factor subunit)
- KLF4 (KLF transcription factor 4)
- MBD2 (methyl-CpG binding domain protein 2)
- MYOD1 (myogenic differentiation 1)
- NFIB (nuclear factor I B)
- NFIC (nuclear factor I C)
- NR3C1 (nuclear receptor subfamily 3 group C member 1)
- PGR (progesterone receptor)
- POU2F1 (POU class 2 homeobox 1)
- PPARG (peroxisome proliferator activated receptor gamma)
- RELB (RELB proto-oncogene, NF-kB subunit)
- SMAD1 (SMAD family member 1)
- SMAD4 (SMAD family member 4)
- SOX2 (SRY-box transcription factor 2)
- STAT3 (signal transducer and activator of transcription 3)
- STAT6 (signal transducer and activator of transcription 6)
- TCF7L2 (transcription factor 7 like 2)
- TFAP2B (transcription factor AP-2 beta)
- TFE3 (transcription factor binding to IGHM enhancer 3)
- THRA (thyroid hormone receptor alpha)
- TP63 (tumor protein p63)
- WT1 (WT1 transcription factor)
- ZBTB16 (zinc finger and BTB domain containing 16)
- ZEB1 (zinc finger E-box binding homeobox 1)
